# Silodosin

Organism: Homo sapiens
Source: DSigDB
Evidence: approved drug, PubChem bioassay activity

Targets (1):
- ADRA1A (adrenoceptor alpha 1A): Ki 3.6e-05 uM
